Organism: Saccharomyces cerevisiae S288C
Source: Gene Ontology annotations
Aspect: cellular component
Evidence codes: IBA biological aspect of ancestor; IDA direct assay; IEA electronic annotation; IPI physical interaction

Genes annotated directly (7):
- TSC11: part of, IPI with TOR2, LST8, AVO1 PMID:12408816; IPI PMID:14736892; IDA PMID:29170376; IEA; 1 more
- LST8 (TOR complex subunit LST8): part of, IPI with TSC11, KOG1, TOR2, AVO2 PMID:12408816; IPI PMID:14736892; IDA PMID:29170376; IEA; 1 more
- BIT61 (Bit61p): part of, IDA PMID:14736892; IPI PMID:14736892; IDA PMID:29170376; IBA
- BIT2 (Bit2p): part of, IDA PMID:15689497; IBA
- TOR2 (phosphatidylinositol kinase-related protein kinase TOR2): part of, IPI with TSC11, KOG1, AVO2, LST8 PMID:12408816; IPI PMID:14736892; IDA PMID:29170376; IEA
- AVO2 (Avo2p): part of, IPI with TOR2, LST8, AVO1 PMID:12408816; IPI PMID:14736892; IDA PMID:29170376
- AVO1 (Avo1p): part of, IPI with TSC11, TOR2, AVO2, LST8 PMID:12408816; IPI PMID:14736892; IDA PMID:29170376; IEA; 1 more

GO term: TORC2 complex
A protein complex that contains at least TOR (target of rapamycin) and Rictor (rapamycin-insensitive companion of TOR), or orthologs of, in complex with other signaling components. Mediates the phosphorylation and activation of PKB (also called AKT). In Saccharomyces, the complex contains Avo1p, Avo2p, Tsc11p, Lst8p, Bit61p, Slm1p, Slm2p, and Tor2p.
Identifier: GO:0031932
Synonyms: rapamycin and nutrient-insensitive TOR complex; TOR complex 2; TORC 2 complex; TORC2
Parent terms: is a TOR complex
